Organism: Homo sapiens
Source: Harmonizome dataset GO Biological Process Annotations 2015
Set type: biological process

Genes (291):
ABL1, ACTR8, AKAP8, ANAPC1, ANAPC10, ANAPC11, ANAPC13, ANAPC15, ANAPC16, ANAPC2, ANAPC4, ANAPC5, ANAPC7, ANKLE2, ANLN, ARHGEF2, ARL8A, ARPP19, ASPM, ASZ1, AURKA, BIRC6, BOD1, BOD1L2, BOLL,
BORA, BRCA2, BRDT, BRSK2, BUB1, BUB1B, CATSPERZ, CCNA1, CCNA2, CCNB2, CCNF, CCNG1, CCNG2, CCNK, CD2AP, CDC16, CDC20, CDC23, CDC25A, CDC25B, CDC25C, CDC26, CDC6, CDCA2, CDCA3,
CDCA5, CDK1, CDK11A, CDK11B, CDK2, CDK3, CENPC, CENPF, CENPN, CENPT, CENPV, CENPW, CEP164, CEP63, CETN1, CETN2, CETN3, CHFR, CHTF18, CIT, CKAP5, CKS2, CLASP2, CLIP1, CLTC,
CLTCL1, CSNK1A1, CYP26B1, DAZL, DCLRE1A, DCTN1, DCTN2, DCTN3, DDX4, DIS3L2, DMC1, DMRTC2, DPEP3, DSN1, DUSP13B, DYNC1LI1, DYNLT1, DYNLT3, E4F1, EML4, ENSA, ERCC6L, EREG, FANCA, FBXL7,
FBXW5, FIGN, FKBP6, FSD1, FZR1, GEM, HAUS1, HAUS2, HAUS3, HAUS4, HAUS5, HAUS6, HAUS7, HAUS8, HELLS, HEPACAM2, HGF, HMGA2, HORMAD1, HORMAD2, HSF1, HSPA2, INCENP, ING2, INTS13,
ITGB3BP, JTB, KATNA1, KIF11, KIF15, KIF20B, KIF22, KIF2B, KIF2C, KLHL13, KLHL21, KLHL42, KLHL9, KMT5A, KNL1, KNTC1, LATS1, LATS2, LFNG, LMLN, LRRCC1, LZTS2, MAD1L1, MAD2L2, MAEL,
MAP2K1, MAPRE1, MAPRE2, MAPRE3, MARF1, MASTL, MCMBP, MEI1, MEIOB, MIS12, MIS18A, MIS18BP1, MISP, MKI67, MLH3, MPLKIP, NCAPG2, NDC80, NEDD1, NEDD9, NEK1, NEK2, NEK3, NEK4, NEK6,
NEK9, NOLC1, NSL1, NSMCE2, NSUN2, NUDC, NUF2, NUMA1, NUP37, NUP43, OFD1, OIP5, PAFAH1B1, PBK, PBRM1, PIM2, PIMREG, PKMYT1, PLD6, PLK1, PLK5, PPP1R12A, PPP2R2D, PPP5C, PRKAR1A,
PSMD13, PTTG1, RAD21, RAD51, RAD51C, RAD54L, RAN, RBBP8, RCC1, RCC2, REC8, RECQL5, REEP3, REEP4, RGS14, RNF8, RPA1, RPS3, RPS6, RSPO1, RUVBL1, SACK1D, SEPTIN2, SEPTIN7, SETDB2,
SGO1, SIRT2, SKA1, SKA2, SKA3, SLC2A8, SMC1A, SMC1B, SMC3, SMC5, SNX18, SNX33, SNX9, SPC24, SPC25, SPDYA, SPO11, STAG1, STAG2, STRA13, SUGT1, SUV39H2, SYCP2, SYCP3, TADA3,
TAF1L, TDRD12, TDRD9, TDRKH, TENT4B, TERF1, TEX14, TEX15, TIMELESS, TIPIN, TNKS, TOP3A, TPR, TPX2, TRIOBP, TRIP13, TTC28, TTYH1, TUBB3, TXNL4A, TXNL4B, UBE2I, UBR2, USP16, USP37,
USP44, USP9X, VCPIP1, VRK1, WAPL, WASL, WEE1, WEE2, XRCC2, YEATS4, ZC3HC1, ZFP42, ZNF830, ZNRD2, ZW10, ZWILCH

Gene set: nuclear division
The division of a cell nucleus into two nuclei, with DNA and other nuclear contents distributed between the daughter nuclei. (Gene Ontology, GO_0000280)
Link: http://amigo.geneontology.org/amigo/term/GO:0000280
